# central nervous system germ cell tumor

Organism: Homo sapiens
Source: Harmonizome dataset DISEASES Text-mining Gene-Disease Association Evidence Scores
Set type: disease
Association: gene-disease associations from automated text-mining of biomedical literature
Measurement: association by text-mining

Genes (11):
SOX2, NES, POU5F1, GFAP, AVP, PRL, AFP, ALPG, ALPP, ALPL, POMC
